# overhydrated hereditary stomatocytosis

Organism: Rattus norvegicus
Source: Rat Genome Database disease ontology annotations
Evidence codes: ISO sequence orthology

A macrocytic anemia characterized by macrocytic hemolytic anemia and monovalent cation leak from red blood cells that has material basis in heterozygous mutation in the RHAG gene on chromosome 6p12.3.

Genes annotated directly (1):
- Rhag (Rh-associated glycoprotein): ISO from CTD; ISO from OMIM; ISO from ClinVar PMID:10467273

Identifier: DOID:0111562
Synonyms: OHS; OHST; potassium-sodium disorder of erythrocyte; Stomatocytosis I
Parent terms: is a autosomal dominant disease; is a macrocytic anemia; is a congenital hemolytic anemia; is a inherited metabolic disorder; is a Acid-Base Imbalance
